heme transmembrane transporter activity
Schizosaccharomyces pombe, Gene Ontology annotations

Enables the transfer of heme from one side of a membrane to the other.

Identifier: GO:0015232
Synonyms: haem transporter activity
Parent terms: is a transmembrane transporter activity
Child terms with annotated genes: ABC-type heme transporter activity (1)
Aspect: molecular function
Evidence codes: IMP mutant phenotype

Genes annotated directly (1):
- str3 (siderophore-Fe(3+) transporter Str3): enables, IMP (part of heme import across plasma membrane) PMID:29549126

Further genes annotated to more specific terms (1):
abc3
